Organism: Homo sapiens
Source: miEAA, miRTarBase mature

microRNAs (18):
- hsa-miR-383-3p
- hsa-miR-6849-3p
- hsa-miR-505-5p
- hsa-miR-652-5p
- hsa-miR-454-5p
- hsa-miR-7850-5p
- hsa-miR-3672
- hsa-miR-3190-5p
- hsa-miR-4786-5p
- hsa-miR-3675-3p
- hsa-miR-769-5p
- hsa-miR-224-5p
- hsa-miR-122-5p
- hsa-miR-941
- hsa-miR-6864-3p
- hsa-miR-6874-5p
- hsa-miR-4684-5p
- hsa-miR-320e

microRNA set: ARSB
